# tubulin-glutamic acid ligase activity

Organism: Homo sapiens
Source: Gene Ontology annotations
Aspect: molecular function
Evidence codes: IBA biological aspect of ancestor; IDA direct assay; IEA electronic annotation; IMP mutant phenotype; ISS sequence or structural similarity; NAS non-traceable author statement; TAS traceable author statement

Catalysis of the posttranslational transfer of one or more glutamate residues to the gamma-carboxyl group(s) of one or more specific glutamate residues on a tubulin molecule.

Genes annotated directly (10):
- TPGS1 (tubulin polyglutamylase complex subunit 1): enables, IBA
- TTLL1 (TTL family tubulin polyglutamylase complex subunit L1): enables, TAS PMID:15890843; IDA (part of microtubule cytoskeleton organization; occurs in microtubule; has input MAP4; directly negatively regulates microtubule stabilizing activity) PMID:34782749; IBA; IEA
- TTLL11 (tubulin tyrosine ligase like 11): enables, TAS; ISS; IBA
- TTLL13 (tubulin tyrosine ligase like 13): enables, IMP PMID:40593606; TAS; ISS; IBA
- TTLL2 (tubulin tyrosine ligase like 2): enables, IBA
- TTLL4 (tubulin tyrosine ligase like 4): enables, TAS; ISS; IBA; IEA
- TTLL5 (tubulin tyrosine ligase like 5): enables, TAS; ISS; IBA
- TTLL6 (tubulin tyrosine ligase like 6): enables, TAS; ISS; IBA; IEA
- TTLL7 (tubulin tyrosine ligase like 7): enables, IDA PMID:25959773; TAS; IBA
- TTLL9 (tubulin tyrosine ligase like 9): enables, ISS; IBA; IEA

Complexes and other annotated entities (1):
- Tubulin polyglutamylase complex: enables, NAS PMID:35357568

Identifier: GO:0070740
Synonyms: tubulin glutamylase activity; tubulin-glutamate ligase activity
Parent terms: is a protein-glutamic acid ligase activity
